Organism: Canis lupus familiaris
Source: Gene Ontology annotations
Aspect: molecular function
Evidence codes: IBA biological aspect of ancestor; IEA electronic annotation

Genes annotated directly (2):
- CPEB4 (cytoplasmic polyadenylation element binding protein 4): enables, IBA; IEA
- CPEB3 (cytoplasmic polyadenylation element binding protein 3): enables, IBA; IEA

Genes annotated directly: enables, IEA (5):
CPEB1, CPEB2, PAIP2, PAIP2B, PURA

Genes annotated directly: enables, IBA (4):
- ZFP36 (ZFP36 ring finger protein)
- GIGYF2 (GRB10 interacting GYF protein 2)
- ZFP36L1 (ZFP36 ring finger protein like 1)
- ZFP36L2 (ZFP36 ring finger protein like 2)

GO term: mRNA regulatory element binding translation repressor activity
Antagonizes the ribosome-mediated translation of mRNA into a polypeptide via direct binding (through a selective and non-covalent interaction) to nucleic acid.
Identifier: GO:0000900
Synonyms: translation repressor activity, mRNA regulatory element binding
Parent terms: is a translation repressor activity
